GO term: inorganic diphosphate phosphatase activity
Species: Sus scrofa
Database: Gene Ontology annotations
Description: Catalysis of the reaction: diphosphate + H2O = H+ + 2 phosphate.
Identifier: GO:0004427
Synonyms: inorganic diphosphatase activity
Parent terms: is a pyrophosphatase activity
Aspect: molecular function
Evidence codes: IBA biological aspect of ancestor; IEA electronic annotation

Genes annotated directly (3):
- PPA2 (inorganic pyrophosphatase 2): enables, IEA
- PPA1 (inorganic pyrophosphatase 1): enables, IEA; IBA
- LHPP (phospholysine phosphohistidine inorganic pyrophosphate phosphatase): enables, IEA; IBA
